# PHOX2B (paired like homeobox 2B)

Organism: Homo sapiens
Source: ChEA3 tissue library, cervix
Content: genes co-expressed with the factor in samples of this tissue

Co-expressed genes (300):
RAPSN, AC073072.6, COP1P1, RCC2P8, GHSR, NATP, FCF1P6, IFNWP15, RP11-294L11.1, GNAI2P2, SMARCE1P3, KRT8P28, RP11-391L3.5, CELA2B, MTCO2P5, BICD1P1, RP11-75N20.2, MATN4, OR5AU1, RP11-618M23.1, RP11-639E23.1, SLC23A1, RP5-930J4.5, F13B, TPRKBP1,
CTD-2552B11.3, SLC6A13, FNDC7, TNN, RP11-203I16.7, BNIPL, RP5-1099C19.2, RP11-849F2.7, RP11-407N17.2, DRD3, GARIN2, IFNA10, CMIP, NXPE2P1, CTC-311G1.2, CFAP74, RP11-553L6.3, AC005477.1, CELA2A, COLEC11, DUXAP6, KIF17, RP11-255B23.1, AC079305.5, GS1-124K5.9,
CRB2, TGM6, IFNA7, CMKLR2, LCT, RP13-672B3.5, RP1-182O16.2, LRGUK, VWA3A, ITIH2, AC133644.3, TMBIM7P, TUBD1, OR2AE1, RBPJL, SOWAHD, AKR1B1P6, RPL7P35, RP11-739N20.3, PRR13P4, RP11-534P19.1, COL23A1, CTD-2233C11.3, AC064836.3, CTC-311G1.1,
SYF2P2, KRT18P35, ABCG8, ODF4, RP11-383B24.3, COX4I1P1, TMPRSS7, CCDC73, RP11-486O13.5, SCN3B, LHFPL4, TKTL2, RPS15AP7, RP11-49I11.2, OTP, DBX1, PIGPP2, AC016831.6, RFKP2, CNTN2, RP11-1084J3.1, RP11-713C19.1, KRABD2, ITGB1BP2, RP11-274J15.2,
RP11-685B14.3, NXPE1, OR5M14P, IFNA6, IFNWP18, MLNR, RPSAP67, ATP2B2, YTHDF2P1, OR11H4, RP11-681L4.2, CTB-10G5.1, RP4-597N16.1, RP4-713B5.2, SLC45A2, SLCO1C1, AL590762.6, ADAMTSL4, IFNA4, PIGCP2, ENTR1P2, MGAT4C, SLC8A3, RP11-546B8.1, RP11-158M2.6,
RP11-63P12.2, RP11-215P8.1, IFNWP9, RP11-54J7.2, RP11-313H3.1, ADAM5, MKI67P1, CACNG5, GNAT1, F9, MED28P1, RP11-179H18.8, CDC50CP, SFTPA1, RAB3C, NDUFB10P1, FHL2, RP11-402L5.2, NAT8B, HMGN1P6, SPATA31G1, FCAMR, THEMIS3P, VTI1BP1, RCC2P7,
CFHR5, SIM1, C10orf62, WDR95P, RP11-462D18.2, METTL25B, LDLRAD4, RP11-184C23.4, RP11-472E5.3, IFNA12P, TSLIG2, RASSF10, TXNDC2, RANP5, IFNA17, PGBD5, AC020550.7, PROZ, NXPE4, CH507-254M2.4, THRAP3P1, AC068491.3, OR10B1P, RP11-486O13.3, QRFP,
RP5-1155K23.4, MINDY1, ASS1P5, OPALIN, MROH2A, PKLR, NDUFB8P2, RP11-101K23.1, RPS2P1, RP11-409C19.2, MTCYBP11, CSNK1E, ACTBP14, RP11-681L4.1, CTD-2515H24.1, AK3P5, CCR12P, PPP1R1C, RP11-234B24.5, CDHR5, SLC25A39P2, RP11-1167A19.6, CABLES2, PI4K2A, MAP2K3,
AC073551.1, RP11-447H19.2, RP11-712L6.8, ASB11, ITIH1, AC064853.3, KRT8P40, SPATA32, RP11-392A14.9, GABRR1, RP1-241P17.7, ZC2HC1B, PRKCE, AP000654.5, GLDCP1, DLEC1P1, IFNA2, GSTO2, TENM1, NPM1P46, COX6CP11, RP11-2G17.1, KLHL25, TBXT, ITPRIP,
DIPK1A, C8B, RP11-270F18.2, CH17-124M20.1, DENND2B, MTND4P22, OR11M1P, KLF10, ATP8B5P, UBE2CP3, IMP3P2, SNAPC5, CYP2C58P, SDAD1P2, INF2, TNP2, CAPN12, RP11-172C16.5, RP11-434I12.5, RP11-40B20.1, NR5A1, SLC26A5, RP11-215G15.4, SCGN, CTB-49A3.1,
MRPL32P1, RP11-294J22.5, MAMSTR, OLFM1, C9, AP000648.6, RP11-666A8.11, RP11-359B20.5, ACOT12, AMPD1, CTD-2028E8.1, GARIN1B, RP11-3L10.2, SLC9A3P3, PMFBP1, IFNWP5, KRT8P29, MPL, CBLL2, XXBAC-BPG16N22.5, KRT18P29, RPSAP71, RP11-446E9.1, METTL15P1, RP11-6F2.3,
RP11-235P11.1, RIIAD1, IFNA11P, MAP3K19, SEC24A, NAT2, NUAK2, RP1-168P16.3, RFPL4AP3, OR7E41P, OVCH1, VHLL, B3GAT3P1, PIGPP4, RP11-242C24.2, MCF2L, AK4P2, TMEM247, DUSP4, EFCAB8, RP11-80N2.2, IFNA16, RP11-108F13.2, NAALAD2, AC018442.1
